# cardiac myofibril assembly

Organism: Sus scrofa
Source: Gene Ontology annotations
Aspect: biological process
Evidence codes: IBA biological aspect of ancestor; IEA electronic annotation

The process whose specific outcome is the progression of the cardiac myofibril over time, from its formation to the mature structure. A cardiac myofibril is a myofibril specific to cardiac muscle cells.

Genes annotated directly (4):
- PDGFRB (platelet derived growth factor receptor beta): involved in, IEA
- CSRP3 (cysteine and glycine rich protein 3): involved in, IEA
- PDGFRA (platelet derived growth factor receptor alpha): involved in, IEA
- MYLK3 (myosin light chain kinase 3): involved in, IBA

Further genes annotated to more specific terms (4):
NEBL, NRAP, PROX1, NEB

Identifier: GO:0055003
Synonyms: cardiac myofibril development; cardiac myofibril morphogenesis
Parent terms: is a myofibril assembly; part of cardiac muscle cell development
Child terms with annotated genes: ventricular cardiac myofibril assembly (1); cardiac muscle thin filament assembly (3)
